Organism: Candida albicans SC5314
Source: Gene Ontology annotations
Aspect: molecular function
Evidence codes: IBA biological aspect of ancestor; IDA direct assay; IMP mutant phenotype

Genes annotated directly (3):
- CDC50: enables, IBA
- CDR1 (ATP-binding cassette multidrug transporter): enables, IDA PMID:17924650; IMP PMID:17924650
- LEM3 (Lem3p): enables, IBA

Further genes annotated to more specific terms (1):
CDR3

GO term: aminophospholipid flippase activity
Enables the transfer of aminophospholipids from the exoplasmic to the cytosolic leaflet of a membrane, using energy from the hydrolysis of ATP. Aminophospholipids contain phosphoric acid as a mono- or diester and an amino (NH2) group.
Identifier: GO:0015247
Parent terms: is a flippase activity
Child terms with annotated genes: phosphatidylserine flippase activity (1)
